# cutis laxa, autosomal recessive, type 1B

Organism: Homo sapiens
Source: GenCC gene-disease validity submissions

Genes (1):
- EFEMP2 (EGF-like fibulin extracellular matrix protein 2): strong (autosomal recessive, Ambry Genetics); definitive (autosomal recessive, ClinGen) PMID:16478991 PMID:17293478; strong (autosomal recessive, Genomics England PanelApp); strong (autosomal recessive, Labcorp Genetics (formerly Invitae)) PMID:17937443 PMID:20389311; 2 more

Identifier: MONDO:0013754
